Organism: Drosophila melanogaster
Source: Alliance of Genome Resources curated wild-type expression

Genes expressed here (1):
- beat-Ic (beaten path Ic): (adult stage, in situ reporter) PMID:33149298

Structure: lobula columnar neuron LC12
Lobula columnar neuron whose cell body lies in the anterior area of the lateral cell body rind (Wu et al., 2016). It has its main dendritic arbors in lobula layers 2 and 4, with connecting processes and some branches in layer 3 (Wu et al., 2016; Tanaka and Clark, 2022). Its arbors span approximately 15 optic columns, overlapping with other LC12 cells (Wu et al., 2016). It projects to the second most lateral of the ventral optic glomerulus of the PVLP, medial to LC17 (Wu et al., 2016). There are around 208 cells of this type (Wu et al., 2016).
Identifier: FBbt:00100484
Synonyms: LC12; Lcn12
Parent terms: is a lobula columnar neuron; is a secondary neuron; is a optic lobe wide-field columnar neuron
